Ganglioside GT1b (d18:0/24:0)
Homo sapiens, Harmonizome dataset HMDB Metabolites of Enzymes

Link: http://www.hmdb.ca/metabolites/HMDB11972
Set type: metabolite
Association: protein-metabolite associations by manual literature curation
Measurement: association by literature curation

Genes (39):
- CD1B (CD1b molecule)
- PIGQ (phosphatidylinositol glycan anchor biosynthesis class Q)
- PIGC (phosphatidylinositol glycan anchor biosynthesis class C)
- CD1D (CD1d molecule)
- GPAA1 (glycosylphosphatidylinositol anchor attachment 1)
- PIGY (phosphatidylinositol glycan anchor biosynthesis class Y)
- PIGM (phosphatidylinositol glycan anchor biosynthesis class M)
- PIGK (phosphatidylinositol glycan anchor biosynthesis class K)
- CD1E (CD1e molecule)
- CD1A (CD1a molecule)
- PIGL (phosphatidylinositol glycan anchor biosynthesis class L)
- PIGO (phosphatidylinositol glycan anchor biosynthesis class O)
- GBGT1 (globoside alpha-1,3-N-acetylgalactosaminyltransferase 1 (FORS blood group))
- PIGP (phosphatidylinositol glycan anchor biosynthesis class P)
- GBA2 (glucosylceramidase beta 2)
- B3GALT5 (beta-1,3-galactosyltransferase 5)
- PIGT (phosphatidylinositol glycan anchor biosynthesis class T)
- CD1C (CD1c molecule)
- PLEKHA8 (pleckstrin homology domain containing A8)
- PIGB (phosphatidylinositol glycan anchor biosynthesis class B)
- PIGU (phosphatidylinositol glycan anchor biosynthesis class U)
- CPTP (ceramide-1-phosphate transfer protein)
- PIGN (phosphatidylinositol glycan anchor biosynthesis class N)
- B3GNT5 (UDP-GlcNAc:betaGal beta-1,3-N-acetylglucosaminyltransferase 5)
- PIGH (phosphatidylinositol glycan anchor biosynthesis class H)
- PIGW (phosphatidylinositol glycan anchor biosynthesis class W)
- GLTPD2 (glycolipid transfer protein domain containing 2)
- PLEKHA8P1 (pleckstrin homology domain containing A8 pseudogene 1)
- LBP (lipopolysaccharide binding protein)
- PIGZ (phosphatidylinositol glycan anchor biosynthesis class Z (Gwada blood group))
- PIGG (phosphatidylinositol glycan anchor biosynthesis class G (EMM blood group))
- NPC2 (NPC intracellular cholesterol transporter 2)
- GLTP (glycolipid transfer protein)
- GM2A (ganglioside GM2 activator)
- PIGS (phosphatidylinositol glycan anchor biosynthesis class S)
- PIGA (phosphatidylinositol glycan anchor biosynthesis class A)
- PIGV (phosphatidylinositol glycan anchor biosynthesis class V)
- PIGX (phosphatidylinositol glycan anchor biosynthesis class X)
- PIGF (phosphatidylinositol glycan anchor biosynthesis class F)
